Organism: Homo sapiens
Source: Harmonizome dataset TargetScan Predicted Nonconserved microRNA Targets
Set type: microRNA
Association: target gene-microRNA associations predicted using nonconserved miRNA seed sequences
Measurement: association by computational motif search

Genes (257):
CARD8, AGGF1, ETFBKMT, ATF1, H2BC5, DPM1, NOM1, KLRC1, KLRC2, CCDC68, RHAG, ATG4A, UGT1A7, UGT1A1, CAND1, UGT1A6, IL18R1, CCR2, ZCCHC9, UGT1A3, CLEC4E, CLCA1, CYP7B1, THAP5, ABCB1,
AOX1, HSPA2, PDCL, UGT1A10, UGT1A9, DYNC2I1, UGT1A8, ERCC8, UGT1A5, UGT1A4, CCDC85A, CRISP2, ITIH5, EMC1, SLC17A3, DDX59, SUMO1, SLCO4A1, KCTD4, MRPL42, TSPAN1, SPAST, THBD, SP3, TMEM260,
SPTLC3, APEX2, RAPGEF4, ACKR4, TRIM23, ZNF175, ANKUB1, P4HA1, NEK2, KCNC2, HORMAD2, CEP55, TMEM255A, FGFR1OP2, PRMT2, PPDPFL, ADPRHL1, TMEM128, ANKRD30A, CTTNBP2, BIRC2, GUCA1C, AGBL3, SEC31A, JCHAIN,
SAMTOR, ANKFY1, DCN, CHM, OAT, BEX4, PTK2B, TMEM67, PCK2, MEST, EGFR, EVA1A, BNIP2, RRP8, PGAM5, SMIM19, CLDN23, BMS1, FRK, ADAM12, SNTB2, ABCC9, FOXN2, GUF1, DUSP19,
MTERF1, CERS2, NFS1, NOB1, ATAD2, CYP17A1, ERN2, PTH, SAMD9, GNPNAT1, ADAMTS5, TAFA2, NECAB1, LMBR1, RSU1, MYNN, GIGYF2, ABI1, PEG3, TRIO, APLF, ITGA10, CCN3, VWA3A, MCM4,
MTG2, MIPOL1, SNX16, IDO1, KATNBL1, AQP9, LGR6, TTPA, DEFB132, SNAP91, OSBPL1A, PCDHB7, ARHGAP5, PUS7, RIMOC1, RUFY2, BTBD16, ALPK1, DNAJC21, ECM2, SLC12A1, SLC27A6, TRAPPC2, SLC23A1, FLVCR1,
PCDHB6, RNF13, SLC17A6, BBIP1, DPY19L2, ZNF154, MYO10, HACD3, NUDT12, BRWD3, IDH1, SLC26A9, SLC25A46, DMD, B3GALT2, IL1RAP, PCDH7, CYP3A4, TMX1, WDR35, STAT1, SRSF7, EMC4, MASTL, HBS1L,
USF3, ZNF451, MRPL49, AVIL, PTPN22, LRRC7, ANKDD1A, DCAF8L1, KNG1, MMP8, CYP3A7, PSMD5, PRKAR2B, ZAR1, BCL10, ACTC1, MTSS1, CRISPLD1, RBM46, CSGALNACT2, RIMKLB, IL20, TCN1, EEF1AKMT2, CCDC169,
NME8, CCDC90B, MS4A6A, SIRT1, RFK, PSMC2, DECR2, DRC4, ARHGAP42, USP45, POGLUT1, LAMP2, ORAI2, CTSS, FBLIM1, TCIM, SAMD12, UPK1B, PPP1R3C, PTBP3, GALNT1, DYRK1A, SELENOF, ABCA13, BCCIP,
TRPC1, ZNF197, CYP3A5, MFAP5, GYPA, AGPS, SLC1A3, IQCH, TDG, ABHD10, C1QTNF3, SHCBP1, OSBPL10, TMEM187, OR4N4, MMD, MGAT3, ZNF649, CLEC12B, NUP62CL, ZNF280D, PNN, ALCAM, SORCS1, RFLNA,
MRFAP1L1, RHOT1, ZNF664-RFLNA, REDIC1, CXCL12, TM7SF3, CLN5

Gene list: hsa-miR-491-3p
Link: http://www.targetscan.org/cgi-bin/targetscan/vert_70/targetscan.cgi?mirg=hsa-miR-491-3p
